# chronic lymphocytic leukemia cell

Organism: Homo sapiens
Source: TISSUES (Jensen lab), knowledge channel; confidence from 1 to 5
Aspect: BrendaTissueOBO

Cell of a neoplastic disease of middle or old age, characterized by excessive numbers of circulating lymphocytes of normal, mature appearance, usually B-lymphocytes; presumably a neoplastic transformation of lymphoid stem cells.

Genes annotated directly: confidence 4, UniProtKB-RC (2310):
AAGAB, AAK1, AATF, ABCC1, ABCC4, ABHD17A, ABL1, ABL2, ABLIM1, ABRAXAS1, ABRAXAS2, ACAA1, ACACA, ACAP2, ACBD3, ACBD5, ACD, ACIN1, ACLY, ADA, ADAM10, ADAMTS18, ADAR, ADARB1, ADD1,
ADD3, ADGRE5, ADGRL1, ADI1, ADNP, AEBP2, AFDN, AFF1, AFF2, AFF4, AFTPH, AGAP2, AGFG1, AGTPBP1, AHCTF1, AHNAK, AIDA, AKAP1, AKAP11, AKAP13, AKAP8, AKAP9, AKIRIN2, AKNA, AKT1S1,
AKT2, ALB, ALCAM, ALDOA, ALKBH5, ALS2, ALYREF, AMBRA1, AMPD2, AMPD3, ANAPC1, ANAPC2, ANAPC4, ANAPC5, ANKHD1, ANKLE2, ANKRD11, ANKRD13D, ANKRD17, ANKRD27, ANKS1A, ANKS6, ANLN, ANTXR1, ANTXR2,
ANXA6, AP1AR, AP2A1, AP3B2, APBB1IP, APBB2, APC, APEH, ARAF, ARAP1, ARFGAP1, ARFGAP2, ARFGAP3, ARFGEF1, ARFGEF2, ARFIP1, ARHGAP11A, ARHGAP12, ARHGAP15, ARHGAP17, ARHGAP19, ARHGAP25, ARHGAP30, ARHGAP32, ARHGAP35,
ARHGAP39, ARHGAP4, ARHGAP45, ARHGAP5, ARHGAP9, ARHGDIB, ARHGEF1, ARHGEF11, ARHGEF12, ARHGEF16, ARHGEF2, ARHGEF26, ARHGEF6, ARHGEF7, ARID1A, ARID1B, ARID3A, ARID3B, ARID4A, ARID4B, ARL6IP4, ARMC1, ARMC10, ARMCX3, ARPC1B,
ARPC3, ARPP21, ARSK, ARVCF, ASF1A, ASMTL, ASPM, ASXL1, ASXL2, ATAD2, ATAD5, ATF1, ATF2, ATF4, ATF7IP, ATG3, ATG4B, ATG7, ATL2, ATP11B, ATP11C, ATP13A3, ATP1A1, ATP1B1, ATP2A2,
ATP2A3, ATP5F1A, ATP5F1B, ATP5IF1, ATP5ME, ATP7A, ATP8A1, ATRIP, ATRX, ATXN2, ATXN2L, ATXN7L3, AUTS2, B4DMQ9_HUMAN, B4DQ47_HUMAN, B7Z8C9_HUMAN, BABAM1, BAD, BAG4, BAHD1, BAP1, BARD1, BATF3, BAZ1A, BAZ2A,
BBX, BCAR3, BCAS3, BCCIP, BCL11A, BCL11B, BCL2L11, BCL2L2, BCL2L2-PABPN1, BCL7C, BCLAF1, BCOR, BCR, BET1L, BICD2, BIN1, BIN2, BIRC2, BLM, BLOC1S3, BLTP3A, BLVRA, BMP2K, BNIP2, BOD1L1,
BOK, BOP1, BORA, BPIFB6, BPTF, BRAF, BRAT1, BRCA1, BRD1, BRD3, BRD8, BRD9, BRF1, BRIP1, BRME1, BRPF1, BRPF3, BRSK2, BRWD1, BSG, BST2, BTN2A1, BTN3A2, BTN3A3, BUB1,
BUD13, BYSL, BZW1, BZW2, C19orf47, C1orf174, C1orf198, C1orf35, C1QBP, C2CD2L, C2CD5, C9orf78, CAAP1, CABLES2, CACNA1I, CACNA2D2, CACYBP, CAD, CADM1, CALM1, CALM2, CALM3, CAMK2D, CAMK4, CAMSAP1,
CAMSAP2, CANX, CAP1, CAPG, CAPN7, CARD11, CARMIL1, CARMIL2, CASC3, CASKIN2, CBFA2T2, CBFA2T3, CBL, CBLL1, CBX5, CBX8, CCAR2, CCDC120, CCDC137, CCDC14, CCDC25, CCDC28B, CCDC6, CCDC61, CCDC86,
CCDC88A, CCDC88B, CCDC88C, CCDC9, CCDC97, CCND3, CCNE2, CCNH, CCNL1, CCNL2, CCNT2, CCNYL1, CCT3, CCT8, CD109, CD1B, CD1C, CD1D, CD207, CD226, CD247, CD28, CD2AP, CD38, CD3D,
CD3E, CD3G, CD44, CD47, CD48, CD5, CD7, CD82, CD83, CD96, CDC16, CDC23, CDC25B, CDC27, CDC37L1, CDC40, CDC42EP4, CDC50A, CDC5L, CDCA2, CDCA3, CDCA5, CDCA7L, CDCA8, CDK1,
CDK11B, CDK12, CDK13, CDK17, CDK2, CDK5RAP2, CDK6, CDK7, CDKN2AIP, CDR2, CDS2, CDT1, CDV3, CEBPZ, CENPC, CENPF, CENPT, CENPU, CENPV, CEP131, CEP162, CEP170, CEP170B, CEP250, CEP43,
CEP55, CEP72, CEP76, CEP89, CERT1, CFAP44, CFL1, CGN, CHAF1A, CHAF1B, CHAMP1, CHCHD3, CHD1, CHD3, CHD4, CHD7, CHD8, CHD9, CHEK1, CHERP, CHMP3, CHMP7, CHRNA1, CHTF18, CHTF8,
CIAPIN1, CIC, CIRBP, CIRSR, CIT, CIZ1, CKAP2, CKAP5, CLASP1, CLASP2, CLASRP, CLCN7, CLDN12, CLDN15, CLDND1, CLINT1, CLIP1, CLK3, CLMN, CLN3, CLN6, CLNS1A, CLPP, CLPX, CLSPN,
CLTC, CLUH, CNKSR2, CNNM3, CNOT12, CNOT2, CNOT4, CNTN6, CNTNAP2, COASY, COG3, COG6, COIL, COL6A2, COPA, COPB2, COPS7B, CORO1A, COX6C, CPD, CPEB1, CPSF1, CPSF2, CPSF4, CPSF6,
CPSF7, CR2, CRAMP1, CREB1, CREBBP, CRIP2, CRKL, CRTC1, CRTC2, CRTC3, CRYBG1, CSNK1D, CSNK1E, CSNK1G2, CSPP1, CSRP1, CSTF2, CSTF2T, CSTF3, CTCF, CTDSPL2, CTIF, CTNNA1, CTNNB1, CTPS1,
CTR9, CTTN, CTU2, CUL4B, CUX1, CWF19L2, CYB561D2, CYBRD1, DAGLB, DBF4, DBN1, DBNL, DCAF1, DCAF10, DCAF5, DCAF6, DCAF8, DCLRE1C, DCP1B, DCP2, DCTN1, DCTN2, DDB2, DDI2, DDX10,
DDX20, DDX21, DDX24, DDX41, DDX42, DDX46, DDX51, DDX54, DDX55, DDX59, DEF6, DENND1A, DENND1B, DENND4A, DENND4C, DENR, DEPDC1B, DGCR8, DHCR7, DHX30, DHX34, DHX36, DIAPH1, DIDO1, DIP2B,
DKC1, DKFZP686D09174.1-001, DLG1, DLST, DMAP1, DMTN, DMXL2, DNAAF2, DNAJA1, DNAJA2, DNAJC1, DNAJC17, DNAJC2, DNAJC21, DNAJC5, DNAJC8, DNAJC9, DNM1L, DNM2, DNMT1, DNPH1, DNTTIP1, DNTTIP2, DOCK10, DOCK11,
DOCK2, DOCK4, DOCK5, DOCK7, DOK1, DOK2, DOT1L, DPF2, DPH2, DSG2, DSN1, DSP, DTD1, DTL, DTNBP1, DUS3L, DVL2, DYNC1H1, DYNC1I1, DYNC1I2, DYNC1LI1, DYRK1A, E2F1, E4F1, EAF2,
EAPP, EBAG9, ECE1, ECT2, EDC3, EDC4, EEF1B2, EEF1D, EEF2K, EFHD2, EGR1, EGR2, EHBP1, EHBP1L1, EHD1, EI24, EIF2A, EIF2AK2, EIF2B4, EIF2B5, EIF2S1, EIF2S2, EIF3A, EIF3B, EIF3D,
EIF3F, EIF3G, EIF3J, EIF4B, EIF4EBP1, EIF4EBP2, EIF4ENIF1, EIF4G1, EIF4G2, EIF4G3, EIF5, EIF5B, EIF6, ELAVL1, ELF1, ELF2, ELF4, ELK1, ELK4, ELMO1, ELOA, ELP3, EMB, EMC1, EMD,
EME1, EML3, EML4, EMSY, ENC1, ENGASE, ENO1, ENPP1, EOMES, EP300, EP400, EPB41, EPB41L2, EPB41L5, EPN1, EPRS1, EPS15, EPS15L1, ERBIN, ERC1, ERCC6L, ERF, ERI1, ESF1, ESPL1,
ESYT1, ESYT2, ETS1, ETV3, ETV6, EVI2B, EVL, EXOC1, EXOC4, EXOSC2, EXOSC9, EZH2, F5, F8WCA3_HUMAN, FADD, FAF1, FAM114A2, FAM120A, FAM133B, FAM13A, FAM169A, FAM171A2, FAM234A, FAM234B, FAM76B,
FAM8A1, FANCE, FARP2, FAT1, FBRSL1, FBXO38, FBXO4, FBXW9, FCHO1, FEN1, FERMT2, FERMT3, FGD3, FIP1L1, FKBP10, FKBP15, FKBP5, FLI1, FLII, FLNA, FLNB, FLVCR1, FMNL1, FNBP1, FNBP4,
FNIP1, FNIP2, FOS, FOXC1, FOXJ2, FOXJ3, FOXK2, FOXN3, FOXO3, FRA10AC1, FRAS1, FRMPD4, FRY, FRYL, FTSJ3, FUBP1, FUBP3, FUNDC1, FUNDC2, FUS, FXR1, FXR2, FYB1, FZR1, G3BP1,
G3BP2, GAB2, GAK, GALNT5, GAPDH, GAPVD1, GAS2L1, GAS7, GATA3, GATAD2A, GATAD2B, GBF1, GBP1, GCFC2, GCH1, GCN1, GCSAM, GFPT1, GGA1, GGA2, GGT1, GIGYF1, GIGYF2, GIMAP5, GINS2,
GIT1, GIT2, GLCCI1, GLE1, GMEB2, GMIP, GMPS, GNL3, GOLGA4, GOLGA5, GOLGA8A, GOLGA8B, GOLGB1, GOPC, GORASP1, GORASP2, GPATCH2, GPATCH8, GPBP1L1, GPHN, GPI, GPKOW, GPS1, GPSM1, GPSM3,
GRAMD1A, GRAP2, GRB10, GRB2, GRIPAP1, GRK6, GRSF1, GSDMD, GSDME, GSK3A, GSK3B, GTF2B, GTF2F1, GTF2I, GTF3C1, GTF3C2, GTF3C3, GTF3C4, GTPBP1, GTPBP4, GTSE1, GYPC, GYS1, GZMH, H1-10,
H1-5, H3-3A, H3-3B, H4C1, H4C11, H4C12, H4C13, H4C14, H4C15, H4C16, H4C2, H4C3, H4C4, H4C5, H4C6, H4C8, H4C9, HACD3, HASPIN, HAUS6, HBS1L, HCFC1, HCLS1, HDAC1, HDAC2,
HDAC3, HDAC4, HDAC7, HDAC9, HDGF, HDLBP, HEATR6, HEBP2, HECA, HECTD4, HELB, HELZ, HERC1, HERC2, HEXIM1, HIPK1, HIRA, HIRIP3, HIVEP1, HIVEP2, HJURP, HLTF, HMBOX1, HMG20A, HMGA1,
HMGCS1, HMGN1, HMGXB4, HNRNPA1, HNRNPA2B1, HNRNPA3, HNRNPC, HNRNPD, HNRNPDL, HNRNPH1, HNRNPH2, HNRNPH3, HNRNPK, HNRNPM, HNRNPU, HNRNPUL1, HOMEZ, HP1BP3, HPS4, HPS5, HRNR, HSD17B4, HSF1, HSP90AA1, HSPA14,
HSPA4, HSPA8, HSPD1, HTATSF1, HTT, HUWE1, HYOU1, IBTK, ICAM1, ICAM2, ICAM3, ICAM5, ICE1, ICE2, IFI16, IFNAR1, IFT140, IFT38, IGF2BP2, IGF2BP3, IGF2R, IGSF8, IKBKB, IKZF1, IKZF2,
IL1RAP, IL2RG, ILF3, ILRUN, IMPA1, INCENP, INF2, ING5, INO80, INPP4A, INPP5F, INSR, INTS1, INTS10, IPO5, IPO8, IQCE, IQGAP2, IQSEC1, IRAK4, IRF2BP1, IRF2BP2, IRF2BPL, IRS1, ISL2,
ITGA2, ITGA4, ITGA5, ITGAL, ITGAV, ITGB1, ITGB2, ITK, ITPKB, ITPR3, ITPRID2, ITSN1, ITSN2, IVNS1ABP, IWS1, JADE1, JADE3, JAK3, JAKMIP1, JAM3, JMJD1C, JPT1, JPT2, JUN, JUNB,
JUND, KANK1, KANSL1, KANSL3, KAT5, KAT6A, KAT7, KCNAB2, KCNH2, KCTD12, KCTD7, KDM1A, KDM2A, KDM2B, KDM3B, KDM4B, KDM5A, KDM5C, KDM6A, KHDC4, KHDRBS1, KHSRP, KIDINS220, KIF13B, KIF1B,
KIF1C, KIF21A, KIF21B, KIF22, KIF23, KIF2A, KIF2C, KIRREL1, KISS1, KLC1, KLC2, KLC3, KLC4, KLF12, KLF16, KMT2A, KMT2D, KMT5C, KNL1, KPNA1, KPNA2, KPNA3, KPNA4, KRI1, KRT1,
KSR1, KTI12, L3MBTL3, LAMA5, LAMTOR1, LARP1, LARP1B, LARP4, LARP4B, LARP7, LAS1L, LASP1, LAT, LATS1, LAX1, LCK, LCP1, LCP2, LDB1, LDHA, LDHB, LEF1, LEMD3, LEO1, LIG1,
LIG3, LIMA1, LIMD1, LIN37, LIN9, LIPE, LMNB1, LMNB2, LMO7, LMTK2, LNPEP, LNPK, LPIN1, LPP, LPXN, LRBA, LRCH3, LRCH4, LRFN1, LRRC47, LRRFIP1, LRRFIP2, LRWD1, LSAMP, LSM14A,
LSP1, LTV1, LUC7L, LUC7L3, LY9, LZTS1, MACF1, MACO1, MACROH2A1, MADD, MAF1, MAFK, MAML1, MANF, MAP1A, MAP1S, MAP2K2, MAP3K10, MAP3K11, MAP3K12, MAP3K2, MAP3K3, MAP3K4, MAP3K7, MAP4,
MAP4K1, MAP4K2, MAP4K4, MAP7D1, MAP7D3, MAP9, MAPK1, MAPK14, MAPK3, MAPK6, MAPKAPK5, MAPT, MARCKSL1, MARF1, MARK3, MAST2, MAST3, MAT2B, MATK, MATR3, MAVS, MBD1, MBD2, MBD3, MBP,
MCC, MCM10, MCM2, MCM3, MCM3AP, MCM4, MCM6, MCM7, MCRS1, MDM2, MDN1, MDP1, MECOM, MECP2, MED1, MED12, MED13, MED13L, MED14, MED24, MED4, MELK, MEN1, MEPCE, METTL2B,
METTL3, MEX3B, MFAP1, MFF, MFSD6, MGA, MICAL1, MICAL3, MICALL1, MIDEAS, MIER1, MIER3, MIGA2, MINK1, MIOS, MIS18BP1, MKI67, MKNK2, MLH1, MLKL, MLL4_HUMAN, MLLT10, MLLT3, MLLT6, MMACHC,
MOCS2, MON1A, MORC2, MORC3, MPHOSPH10, MPHOSPH6, MPHOSPH8, MPHOSPH9, MPP2, MPRIP, MPZL1, MRE11, MRGBP, MRPS16, MRTFA, MRTFB, MSL3, MSN, MT-ND2, MTA1, MTA2, MTBP, MTCL1, MTDH, MTFR1L,
MTMR14, MTMR2, MTMR3, MTMR9, MTRES1, MTSS2, MTUS1, MUS81, MVB12A, MYADM, MYBBP1A, MYBL2, MYCBP2, MYDGF, MYEF2, MYH10, MYH9, MYNN, MYO18A, MYO18B, MYO5A, MYO9B, MYSM1, MZT2B, N4BP1,
N4BP2, NAA15, NAB2, NACA, NACA2, NACC1, NADK, NAGK, NAP1L1, NAP1L4, NARS1, NASP, NBAS, NBEAL2, NBN, NCAPD2, NCAPD3, NCAPG, NCAPH, NCAPH2, NCBP1, NCBP2, NCK1, NCK2, NCOA2,
NCOA3, NCOA5, NCOA7, NCOR1, NCOR2, NCSTN, NDC1, NDRG1, NDRG2, NDRG3, NDUFAB1, NDUFB2, NDUFS3, NDUFV3, NECTIN1, NEDD1, NEDD4, NEDD4L, NEDD9, NEK4, NEK7, NEK9, NELFA, NELFB, NELFE,
NEMF, NEO1, NET1, NF1, NFATC2, NFATC2IP, NFATC4, NFIA, NFIC, NFIL3, NFIX, NFKB1, NFRKB, NHERF1, NIBAN2, NIFK, NIN, NIPAL3, NIPBL, NISCH, NKAP, NKTR, NLK, NMD3, NOA1,
NOAZFP, NOB1, NOC2L, NOC3L, NOL8, NOL9, NOLC1, NONO, NOP14, NOP2, NOP56, NOP58, NPHP3, NPM1, NPTN, NR2C2, NR3C1, NRBP1, NRDC, NSD2, NSFL1C, NSL1, NSMCE2, NSRP1, NSUN2,
NT5C, NT5E, NTRK1, NUCB2, NUCKS1, NUCLEOLIN, NUFIP2, NUMA1, NUMB, NUP107, NUP133, NUP153, NUP160, NUP188, NUP205, NUP210, NUP214, NUP35, NUP50, NUP62, NUP88, NUP93, NUP98, NUSAP1, OBI1,
OCIAD1, ODF2, OGA, OGFR, OIP5, OSBP, OSBPL11, OSBPL3, OSBPL8, OSTF1, OSTM1, OTUD4, OTUD5, OXR1, OXSR1, P2RY11, P2RY8, PA2G4, PABPN1, PACC1, PACS1, PACSIN3, PAG1, PAGR1, PAICS,
PAK1, PAK2, PAK4, PALB2, PALLD, PANK1, PANK2, PANK4, PAPOLA, PAPOLG, PARD3, PARD6A, PARG, PARN, PARP1, PASK, PATL1, PAX2, PAX5, PAXBP1, PBRM1, PCBP1, PCBP2, PCF11, PCIF1,
PCM1, PCNT, PCYT1A, PDAP1, PDCD11, PDCD4, PDCD5, PDE11A, PDE12, PDE4A, PDE7B, PDIA3, PDIA6, PDLIM1, PDLIM2, PDPK1, PDS5A, PDS5B, PDZD7, PDZD8, PEBP1, PELO, PER1, PEX1, PFAS,
PFKFB2, PFKFB3, PFKP, PFN1, PGAM1, PGK2, PGM1, PGM3, PGRMC1, PGRMC2, PHACTR4, PHC1, PHC2, PHC3, PHF10, PHF12, PHF14, PHF2, PHF20, PHF21A, PHF23, PHF3, PHF6, PHF8, PHIP,
PHKA1, PHKA2, PHLDB2, PHRF1, PI4K2A, PI4K2B, PI4KA, PI4KB, PIAS1, PIEZO1, PIK3C2A, PIK3R1, PIK3R2, PIKFYVE, PINX1, PIP4P2, PJA1, PJA2, PKM, PKN1, PKN2, PKP4, PLCG1, PLCG2, PLCL2,
PLEC, PLEKHA1, PLEKHA5, PLEKHA7, PLXNA1, PLXNB1, PLXNB2, PML, PMPCB, PNISR, PNKP, PNN, POC5, POGZ, POLA1, POLA2, POLDIP3, POLM, POLR1A, POLR1G, POLR2A, POLR3E, POM121C, PON3, POP1,
POU3F2, PPA2, PPAN, PPFIA1, PPFIA3, PPFIBP1, PPFIBP2, PPIA, PPID, PPIG, PPIL4, PPIP5K2, PPM1A, PPM1D, PPM1G, PPME1, PPP1R12A, PPP1R12C, PPP1R13L, PPP1R14B, PPP1R2, PPP1R35, PPP2R5E, PPP4R2, PPP4R3A,
PPP6R1, PPP6R2, PPP6R3, PRCC, PRDM10, PRDX4, PRIMPOL, PRKAA1, PRKAB1, PRKACA, PRKACB, PRKAR1A, PRKAR1B, PRKAR2A, PRKAR2B, PRKCA, PRKCD, PRKCI, PRKCQ, PRKD2, PRKDC, PRMT3, PRNP, PROM2, PRP4K,
PRPF38A, PRPF40A, PRPF6, PRPSAP2, PRR11, PRR12, PRRC2B, PRRC2C, PSD4, PSEN1, PSIP1, PSMA2, PSMA3, PSMA5, PSMC1, PSMC4, PSMD1, PSMD14, PSMD2, PSME3, PSMF1, PSRC1, PTGES3, PTK7, PTMA,
PTPN11, PTPN18, PTPN23, PTPN6, PTPN7, PTPRA, PTPRB, PTPRC, PTPRCAP, PTPRE, PTPRF, PTPRK, PTPRS, PTPRU, PUM1, PUM2, PURA, PURB, PUS7, PUSL1, PWP1, PWP2, PXK, PXN, QRICH1,
R3HDM1, R3HDM2, RAB11FIP1, RAB11FIP5, RAB1A, RAB3GAP1, RAB3IP, RAB8B, RABEP1, RABGEF1, RABL6, RACGAP1, RAD18, RAD21, RAD23A, RAD23B, RAD50, RAD54L2, RAD9A, RADIL, RAET1G, RAF1, RAI1, RALBP1, RALGAPA1,
RALGAPB, RALY, RAMAC, RANBP1, RANBP10, RANBP2, RANBP3, RANGAP1, RAP1GAP, RAP1GAP2, RAPGEF1, RAPGEF2, RASAL3, RASGRP4, RAVER1, RB1, RB1CC1, RBBP4, RBBP6, RBBP8, RBL1, RBL2, RBM10, RBM12, RBM14,
RBM14-RBM4, RBM15, RBM15B, RBM17, RBM23, RBM25, RBM27, RBM3, RBM33, RBM34, RBM39, RBM5, RBM6, RBM7, RBMS2, RBMX, RC3H2, RCC2, RCOR1, RCOR3, RCSD1, REEP1, RELB, REPS1, RER1,
RERE, RETREG2, RETREG3, REV3L, RFC1, RFFL, RFTN1, RFX1, RFX7, RGCC, RGS14, RIC1, RIC8A, RIC8B, RICTOR, RIF1, RIMS2, RIOK1, RIOK2, RIPK1, RMDN3, RNF113A, RNF130, RNF139, RNF14,
RNF168, RNF169, RNF20, RNF208, RNF213, RNF214, RNF34, RNF4, RNF8, RNH1, ROBO3, ROCK1, ROCK2, RPL14, RPL18A, RPL22L1, RPL26L1, RPL31, RPL37, RPLP2, RPP30, RPP38, RPRD1B, RPS17, RPS19BP1,
RPS2, RPS3, RPS6KA3, RPS6KA5, RPS6KB1, RPS6KB2, RPS6KC1, RPS7, RPS8, RPTOR, RREB1, RRM2, RRN3, RRP12, RRP1B, RRP8, RRP9, RSBN1L, RSF1, RSL1D1, RSPO4, RTN4, RUBCN, RUNX1, RUNX1T1,
RYBP, SAAL1, SAC3D1, SACS, SAFB, SAFB2, SALL2, SAMD1, SAMD4B, SAP30, SAP30BP, SAP30L, SART1, SASH3, SASS6, SBF1, SBNO1, SCAF1, SCAF11, SCAF4, SCAMP3, SCAP, SCD, SCML2, SCRIB,
SDE2, SEC16A, SEC24B, SEC31A, SELL, SEMA4D, SENP3, SENP5, SENP7, SEPTIN1, SEPTIN2, SEPTIN5, SERBP1, SERINC1, SESN1, SETBP1, SETD1A, SETD1B, SETD2, SETMAR, SETX, SF1, SF3A1, SF3A3, SF3B1,
SF3B2, SFPQ, SFR1, SFSWAP, SG223_HUMAN, SGPL1, SGTA, SH3BGRL3, SH3BP1, SH3BP5L, SH3KBP1, SHANK3, SHC1, SHCBP1, SHKBP1, SHTN1, SIK2, SIK3, SIMC1, SIN3A, SIPA1L1, SIPA1L2, SIPA1L3, SIRPG, SIRT1,
SIRT2, SIRT3, SIT1, SIX6, SKA3, SKAP1, SKI, SLA, SLAIN2, SLAMF6, SLBP, SLC12A4, SLC12A6, SLC12A7, SLC1A4, SLC1A5, SLC22A5, SLC23A2, SLC24A1, SLC25A46, SLC26A6, SLC29A1, SLC2A1, SLC2A4, SLC35F2,
SLC38A2, SLC39A14, SLC39A3, SLC39A6, SLC3A2, SLC44A2, SLC4A1AP, SLC4A2, SLC4A7, SLC5A10, SLC6A6, SLC7A1, SLC7A6OS, SLC9A1, SLK, SLX4, SMAP2, SMARCA2, SMARCA4, SMARCA5, SMARCAD1, SMARCC1, SMARCC2, SMARCD2, SMARCE1,
SMC1A, SMC3, SMC4, SMC5, SMC6, SMCR8, SMG1, SMG6, SMG7, SMG9, SMN1, SMN2, SMNDC1, SMTN, SNAPC4, SNAPC5, SNAPIN, SND1, SNIP1, SNRK, SNRNP200, SNRNP70, SNRPA1, SNTB1, SNTB2,
SNX1, SNX15, SNX16, SNX17, SNX2, SNX29, SNX5, SON, SORBS3, SORT1, SOS1, SP100, SP110, SP3, SPAG5, SPAG9, SPAST, SPATA2, SPATS2, SPC24, SPEN, SPICE1, SPN, SPRY2, SPTAN1,
SPTBN1, SQSTM1, SRC, SRCAP, SRFBP1, SRP72, SRPK1, SRPK2, SRRM1, SRRM2, SRRT, SRSF11, SRSF2, SRSF6, SSB, SSBP1, SSBP2, SSBP3, SSBP4, SSH2, SSR1, SSRP1, SSX2IP, ST6GAL1, STAG1,
STAG2, STAM2, STARD3NL, STAT1, STAT5B, STAU2, STIL, STIM1, STK10, STK11IP, STK17B, STK3, STK38, STK39, STK4, STMN1, STPG1, STRIP1, STRN, STRN3, STRN4, STT3B, STUB1, STX10, STX6,
STX7, STXBP3, STXBP5, SUB1, SUDS3, SUGP1, SUGP2, SULT4A1, SUN2, SUPT20H, SUPT6H, SUPT7L, SURF2, SUV39H1, SUZ12, SVIL, SYDE2, SYK, SYMPK, SYNE1, SYNE2, SYNJ1, SYNJ2, SYNRG, SYTL1,
TAB1, TACC1, TACC3, TAF1, TAF15, TAF1D, TAF3, TAF4, TAF6, TAF7, TAF9B, TAGLN2, TAL1, TAMALIN, TANC2, TAOK1, TAPT1, TARDBP, TASOR, TASOR2, TBC1D1, TBC1D10A, TBC1D10B, TBC1D10C, TBC1D12,
TBC1D15, TBC1D22A, TBC1D22B, TBC1D25, TBC1D2B, TBC1D4, TBC1D5, TBC1D9B, TBCB, TCF12, TCF20, TCF3, TCOF1, TCP1, TDP1, TDRD3, TDRD7, TEC, TENM4, TENT2, TENT4B, TERF2, TERF2IP, TESPA1, TET2,
TFDP1, TFDP2, TFEB, TFG, TFIP11, TFRC, TGM3, TGS1, THEMIS, THOC5, THRAP3, THUMPD1, THY1, TIAM1, TICRR, TIMELESS, TJAP1, TJP2, TJP3, TKT, TLE1, TLE2, TLE3, TLE4, TLK1,
TLK2, TLN1, TM9SF3, TMCC1, TMED1, TMED10, TMEM131L, TMEM179B, TMEM184B, TMEM192, TMEM230, TMEM245, TMEM26, TMEM87A, TMEM87B, TMEM9, TMF1, TMIGD2, TMOD3, TMPO, TMX1, TMX2, TNFAIP3, TNFRSF8, TNIK,
TNIP1, TNPO3, TNRC18, TNRC6A, TNRC6B, TNRC6C, TOB1, TOB2, TOM1, TOM1L1, TOMM20, TOP2A, TOP2B, TOPBP1, TOPORS, TOR1AIP1, TP53BP1, TP53BP2, TP53I11, TP53RK, TPD52L2, TPI1, TPMT, TPPP, TPR,
TRAF5, TRAFD1, TRAM1, TRAPPC12, TRERF1, TRIM24, TRIM28, TRIO, TRIP11, TRIP12, TRMT112, TRMT2A, TRMT61A, TROAP, TRPT1, TSC1, TSC2, TSC22D1, TSC22D4, TSFM, TSHZ3, TSLIG2, TSR3, TTC14, TTC7A,
TTF1, TTK, TTLL12, TTLL4, TUBA1C, TUBB6, TUBGCP3, TUSC2, TWF1, TWF2, TXLNA, TXLNG, TXN2, TXNDC9, TXNL4A, TXNRD1, TYMS, U2AF2, U2SURP, UBA1, UBA5, UBAP2, UBAP2L, UBASH3A, UBE2E2,
UBE2O, UBE3A, UBE4B, UBFD1, UBL4A, UBN1, UBR1, UBR2, UBR4, UBR5, UBXN1, UBXN2B, UBXN7, UCKL1, UFD1, UGGT2, UIMC1, ULK1, UNG, UPF1, UPF3B, USO1, USP10, USP11, USP13,
USP14, USP15, USP16, USP24, USP32, USP34, USP36, USP42, USP47, USP5, USP6NL, USP8, USP9X, UTP14A, UTP18, UTP20, UTP3, UTRN, UVRAG, UVSSA, UXS1, VAMP4, VAMP5, VANGL1, VASP,
VAV3, VCP, VCPIP1, VIM, VIPAS39, VIRMA, VPS13B, VPS13C, VPS13D, VPS26B, VPS50, VRK3, VSIR, WAC, WAPL, WAS, WBP11, WDCP, WDHD1, WDR1, WDR13, WDR24, WDR3, WDR33, WDR44,
WDR55, WDR59, WDR62, WDR7, WDR70, WDR75, WDR77, WDTC1, WEE1, WIPF1, WIZ, WNK1, WNK2, WRAP53, WRN, WRNIP1, WTAP, WWOX, XKR8, XPC, XPO4, XPO6, XRCC1, XRCC4, XRCC5,
XRCC6, XRN1, XRN2, YAF2, YAP1, YBX1, YBX3, YEATS2, YIF1B, YRDC, YTHDC2, YWHAB, YWHAG, YWHAH, YWHAQ, YWHAZ, YY1, ZAP70, ZBTB20, ZBTB21, ZBTB3, ZBTB44, ZBTB5, ZBTB7A, ZBTB8A,
ZC3H11A, ZC3H13, ZC3H14, ZC3H15, ZC3H18, ZC3H4, ZC3H7B, ZC3H8, ZC3HAV1, ZC3HC1, ZCCHC24, ZCCHC8, ZCRB1, ZDHHC5, ZEB1, ZFAND2B, ZFAND5, ZFC3H1, ZFPM1, ZFR, ZFYVE16, ZFYVE19, ZHX1, ZHX3, ZKSCAN1,
ZMYM2, ZMYM5, ZMYND8, ZNF106, ZNF148, ZNF180, ZNF184, ZNF292, ZNF318, ZNF362, ZNF395, ZNF407, ZNF446, ZNF451, ZNF462, ZNF496, ZNF521, ZNF536, ZNF593, ZNF598, ZNF600, ZNF609, ZNF638, ZNF639, ZNF652,
ZNF687, ZNF7, ZNF777, ZNF830, ZNRF1, ZNRF2, ZRANB2, ZRANB3, ZYX, ZZEF1

Identifier: BTO:0001546
Parent terms: is a lymphocytic leukemia cell
Child terms with annotated genes: T-cell chronic lymphocytic leukemia cell (2310)
